# Acromicria

Organism: Homo sapiens
Source: Human Phenotype Ontology gene annotations

Small hands and feet in proportion to the rest of the body.

Genes with this phenotype in their diseases (15):
- GH1 (growth hormone 1): isolated growth hormone deficiency type IB (OMIM:612781, 2/5)
- RTL1 (retrotransposon Gag like 1): Temple syndrome due to paternal 14q32.2 microdeletion (ORPHA:254525, occasional)
- NPAP1 (nuclear pore associated protein 1): Prader-Willi syndrome (OMIM:176270)
- MEG3 (maternally expressed 3): Temple syndrome due to paternal 14q32.2 microdeletion (ORPHA:254525, occasional)
- MKRN3 (makorin ring finger protein 3): Prader-Willi syndrome (OMIM:176270)
- HERC2 (HECT and RLD domain containing E3 ubiquitin protein ligase 2): Prader-Willi syndrome (OMIM:176270)
- SNORD115-1 (small nucleolar RNA, C/D box 115-1): Prader-Willi syndrome (OMIM:176270)
- MKRN3-AS1 (MKRN3 antisense RNA 1): Prader-Willi syndrome (OMIM:176270)
- SNHG14 (small nucleolar RNA host gene 14): Prader-Willi syndrome (OMIM:176270)
- PWAR1 (Prader Willi/Angelman region RNA 1): Prader-Willi syndrome (OMIM:176270)
- DLK1 (delta like non-canonical Notch ligand 1): Temple syndrome due to paternal 14q32.2 microdeletion (ORPHA:254525, occasional)
- PWRN1 (Prader-Willi region non-protein coding RNA 1): Prader-Willi syndrome (OMIM:176270)
- SLC26A2 (solute carrier family 26 member 2): Multiple epiphyseal dysplasia type 4 (ORPHA:93307, occasional)
- MAGEL2 (MAGE family member L2): Prader-Willi syndrome (OMIM:176270)
- SNORD116-1 (small nucleolar RNA, C/D box 116-1): Prader-Willi syndrome (OMIM:176270)

Identifier: HP:0031878
Parent terms: is a Abnormal limb bone morphology
